Disease: Nyctalopia
Species: Homo sapiens
Database: DisGeNET, all sources
UMLS: C0028077
Class: Disease or Syndrome

Score 0.3 or more (2):
- NRL (neural retina leucine zipper)
- NYX (nyctalopin)

Score 0.1 to 0.3 (156):
RHO, CACNA1F, NR2E3, CABP4, GRM6, TRPM1, PDE6A, PDE6B, RP2, RPGR, SAG, USH2A, LRAT, CACNA2D4, POC1B, EYS, GPR179, ABCA4, ARL3, BBS2, BBS4, CFAP410, CA4, CHM, CHN1,
CNGB1, CNGA1, CNGA3, CRX, EFEMP1, OPN1MW, GGCX, GNAT1, GNB3, GUCA1A, GUCY2D, HADHA, HARS1, HBB, HK1, IMPDH1, KCNJ13, MAK, MT-CO1, MT-CO2, MT-CO3, MT-ND1, MT-ND4, MT-ND5, MT-ND6,
MT-TF, MT-TH, MT-TL1, MT-TQ, MT-TS1, MT-TS2, MT-TW, MVK, MYO7A, OAT, PCYT1A, PDE6G, PDE6H, PEX1, PEX6, PEX7, PEX10, PEX12, PEX13, PEX14, PHYH, PEX19, PEX2, PEX5, RBP3,
OPN1LW, PRPH2, GRK1, RLBP1, ROM1, RP9, RP1, RPE65, ELOVL4, TTPA, TULP1, CLRN1, BEST1, WFS1, PEX3, ADAM9, PEX11B, PROM1, AP3D1, UNC119, PRPF4, PRPF3, SLC24A1, RAB28, PEX16,
MFN2, USH1C, CWC27, MERTK, CIB2, PRPF8, ARSG, ATF6, RIMS1, SNRNP200, TTLL5, ARHGEF18, CRB1, AIPL1, FSCN2, COG4, WHRN, PRPF31, CNNM4, FLVCR1, IMPG2, TRNT1, CNGB3, POMGNT1, PEX26,
RPGRIP1, SLC7A14, AGBL5, CDH23, SEMA4A, NMNAT1, PCDH15, BBS10, ZNF408, PDZD7, HSD3B7, PITPNM3, MFRP, ADGRV1, ARL6, CEP78, FAM161A, RAX2, CDHR1, REEP6, TTC8, USH1G, DRAM2, ZNF513, HGSNAT,
CFAP418, VPS13B, BBS12, KCNV2, LRIT3, PCARE

Score below 0.1, mostly text-mined (10):
RDH5 CACNA1A COCH ERG HPR OTC DYNLT3 TIMP3 PABPN1 MAPRE3
